Organism: Mus musculus
Source: RegNetwork

Targets (11):
Fosb, Bcl2, Arc, Aqp2, Npy, Crh, Bdnf, Fos, Pdyn, Mcl1, Pcna

Regulator: Creb5 (cAMP responsive element binding protein 5)
